adrenocortical carcinoma
Mus musculus, Alliance of Genome Resources disease annotations

An adrenal cortex cancer that forms in the outer layer of tissue of the adrenal gland and that has material basis in abnormally proliferating cells derives from epithelial cells.

Identifier: DOID:3948
Synonyms: adrenal cortex carcinoma; adrenal cortical carcinoma; adrenal cortical carcinomas; adrenocortical carcinomas; carcinoma of the adrenal cortex
Parent terms: is a adenocarcinoma; is a adrenal cortex cancer
Evidence codes: IEA electronic annotation

Associated genes (1):
- Trp53 (transformation related protein 53): implicated via orthology, IEA based on TP53 (Hsa)
